PMC2755611__F1
Homo sapiens, Harmonizome dataset PFOCR Pathway Figure Associations 2024

Regulation of aging: does autophagy underlie longevity? (Pathway Figure Optical Character Recognition, )

Study: PMC2755611
Link: https://pfocr.wikipathways.org/figures/PMC2755611__F1.html
Set type: pathway
Association: protein-pathway associations extracted from figures in published literature
Measurement: association by literature curation

Genes (10):
EIF4E HSF1 NRF1 PTEN RAF1 RHEB SIRT1 SIRT2 TSC1 TSC2
